Organism: Homo sapiens
Source: miEAA, GO Annotations indirect mature

microRNAs (660):
hsa-let-7a-3p, hsa-let-7a-5p, hsa-let-7b-3p, hsa-let-7f-1-3p, hsa-miR-1-3p, hsa-miR-101-3p, hsa-miR-106a-3p, hsa-miR-106a-5p, hsa-miR-106b-5p, hsa-miR-10a-5p, hsa-miR-10b-5p, hsa-miR-1178-3p, hsa-miR-1200, hsa-miR-1204, hsa-miR-122-5p, hsa-miR-1224-3p, hsa-miR-1226-5p, hsa-miR-1228-3p, hsa-miR-122b-3p, hsa-miR-1236-3p, hsa-miR-1237-5p, hsa-miR-124-3p, hsa-miR-1247-3p, hsa-miR-1250-3p, hsa-miR-1252-5p,
hsa-miR-1253, hsa-miR-1255b-2-3p, hsa-miR-1257, hsa-miR-125a-3p, hsa-miR-125b-1-3p, hsa-miR-1262, hsa-miR-1267, hsa-miR-1268a, hsa-miR-1268b, hsa-miR-1273h-5p, hsa-miR-1279, hsa-miR-128-3p, hsa-miR-1288-5p, hsa-miR-1289, hsa-miR-129-5p, hsa-miR-1293, hsa-miR-1295b-3p, hsa-miR-1295b-5p, hsa-miR-1302, hsa-miR-130a-3p, hsa-miR-130b-3p, hsa-miR-130b-5p, hsa-miR-1323, hsa-miR-133a-3p, hsa-miR-134-5p,
hsa-miR-1343-3p, hsa-miR-142-3p, hsa-miR-142-5p, hsa-miR-143-3p, hsa-miR-145-5p, hsa-miR-1468-3p, hsa-miR-149-5p, hsa-miR-150-5p, hsa-miR-153-5p, hsa-miR-1537-5p, hsa-miR-154-3p, hsa-miR-155-5p, hsa-miR-15a-5p, hsa-miR-15b-5p, hsa-miR-16-5p, hsa-miR-17-5p, hsa-miR-181a-5p, hsa-miR-181b-5p, hsa-miR-181c-5p, hsa-miR-181d-5p, hsa-miR-1827, hsa-miR-183-3p, hsa-miR-183-5p, hsa-miR-185-3p, hsa-miR-186-3p,
hsa-miR-186-5p, hsa-miR-18a-5p, hsa-miR-18b-5p, hsa-miR-1909-5p, hsa-miR-190a-3p, hsa-miR-190a-5p, hsa-miR-190b-5p, hsa-miR-191-5p, hsa-miR-1910-3p, hsa-miR-1911-3p, hsa-miR-1912-3p, hsa-miR-1915-3p, hsa-miR-1915-5p, hsa-miR-192-3p, hsa-miR-192-5p, hsa-miR-193b-5p, hsa-miR-195-5p, hsa-miR-196a-5p, hsa-miR-196b-3p, hsa-miR-196b-5p, hsa-miR-197-3p, hsa-miR-1972, hsa-miR-1976, hsa-miR-19a-3p, hsa-miR-19b-3p,
hsa-miR-205-3p, hsa-miR-206, hsa-miR-20a-5p, hsa-miR-20b-5p, hsa-miR-21-3p, hsa-miR-21-5p, hsa-miR-210-5p, hsa-miR-2114-3p, hsa-miR-212-5p, hsa-miR-215-3p, hsa-miR-215-5p, hsa-miR-216a-3p, hsa-miR-219a-2-3p, hsa-miR-219b-3p, hsa-miR-221-3p, hsa-miR-221-5p, hsa-miR-222-3p, hsa-miR-2276-3p, hsa-miR-2276-5p, hsa-miR-2277-3p, hsa-miR-24-3p, hsa-miR-2467-3p, hsa-miR-25-3p, hsa-miR-2682-5p, hsa-miR-27a-3p,
hsa-miR-27b-3p, hsa-miR-297, hsa-miR-299-5p, hsa-miR-29b-2-5p, hsa-miR-300, hsa-miR-301a-3p, hsa-miR-301b-3p, hsa-miR-302a-3p, hsa-miR-302b-3p, hsa-miR-302c-3p, hsa-miR-302c-5p, hsa-miR-302d-3p, hsa-miR-302e, hsa-miR-302f, hsa-miR-3064-3p, hsa-miR-3064-5p, hsa-miR-3074-3p, hsa-miR-30b-3p, hsa-miR-30c-1-3p, hsa-miR-30c-2-3p, hsa-miR-3118, hsa-miR-3126-5p, hsa-miR-3127-3p, hsa-miR-3129-3p, hsa-miR-3157-5p,
hsa-miR-3170, hsa-miR-3173-3p, hsa-miR-3179, hsa-miR-3183, hsa-miR-3184-3p, hsa-miR-3187-3p, hsa-miR-3189-3p, hsa-miR-3190-3p, hsa-miR-3191-5p, hsa-miR-3192-5p, hsa-miR-3198, hsa-miR-32-3p, hsa-miR-32-5p, hsa-miR-3202, hsa-miR-323a-5p, hsa-miR-326, hsa-miR-328-5p, hsa-miR-329-3p, hsa-miR-330-3p, hsa-miR-330-5p, hsa-miR-331-3p, hsa-miR-331-5p, hsa-miR-335-3p, hsa-miR-335-5p, hsa-miR-339-5p,
hsa-miR-33a-5p, hsa-miR-340-5p, hsa-miR-342-3p, hsa-miR-34a-3p, hsa-miR-34a-5p, hsa-miR-34b-3p, hsa-miR-34b-5p, hsa-miR-3606-5p, hsa-miR-3609, hsa-miR-3612, hsa-miR-3613-3p, hsa-miR-3614-5p, hsa-miR-3616-5p, hsa-miR-362-3p, hsa-miR-362-5p, hsa-miR-3621, hsa-miR-363-3p, hsa-miR-363-5p, hsa-miR-3663-5p, hsa-miR-3666, hsa-miR-3667-5p, hsa-miR-3668, hsa-miR-367-3p, hsa-miR-367-5p, hsa-miR-3672,
hsa-miR-3681-3p, hsa-miR-3682-3p, hsa-miR-3684, hsa-miR-3686, hsa-miR-3689a-3p, hsa-miR-3689a-5p, hsa-miR-3689b-3p, hsa-miR-3689b-5p, hsa-miR-3689c, hsa-miR-3689d, hsa-miR-3689e, hsa-miR-3689f, hsa-miR-3691-3p, hsa-miR-3692-3p, hsa-miR-372-3p, hsa-miR-373-3p, hsa-miR-374b-3p, hsa-miR-374b-5p, hsa-miR-375-3p, hsa-miR-376a-3p, hsa-miR-376b-3p, hsa-miR-377-3p, hsa-miR-377-5p, hsa-miR-378a-3p, hsa-miR-378a-5p,
hsa-miR-379-3p, hsa-miR-380-3p, hsa-miR-381-3p, hsa-miR-383-3p, hsa-miR-3918, hsa-miR-3919, hsa-miR-3924, hsa-miR-3927-3p, hsa-miR-3929, hsa-miR-3934-5p, hsa-miR-3941, hsa-miR-3973, hsa-miR-411-3p, hsa-miR-411-5p, hsa-miR-425-5p, hsa-miR-4257, hsa-miR-4262, hsa-miR-4263, hsa-miR-4271, hsa-miR-4274, hsa-miR-4279, hsa-miR-4284, hsa-miR-4287, hsa-miR-4294, hsa-miR-4295,
hsa-miR-4298, hsa-miR-4309, hsa-miR-4313, hsa-miR-4328, hsa-miR-4330, hsa-miR-4421, hsa-miR-4423-5p, hsa-miR-4435, hsa-miR-4450, hsa-miR-4452, hsa-miR-4469, hsa-miR-4471, hsa-miR-4476, hsa-miR-4477a, hsa-miR-4478, hsa-miR-4483, hsa-miR-4484, hsa-miR-4485-5p, hsa-miR-4488, hsa-miR-4491, hsa-miR-4494, hsa-miR-4495, hsa-miR-449c-5p, hsa-miR-4501, hsa-miR-4504,
hsa-miR-4508, hsa-miR-4510, hsa-miR-4519, hsa-miR-4524a-3p, hsa-miR-4524a-5p, hsa-miR-4524b-5p, hsa-miR-4534, hsa-miR-4537, hsa-miR-454-3p, hsa-miR-455-3p, hsa-miR-4632-3p, hsa-miR-4635, hsa-miR-4639-5p, hsa-miR-4640-5p, hsa-miR-4643, hsa-miR-4648, hsa-miR-4650-5p, hsa-miR-4657, hsa-miR-466, hsa-miR-4662a-3p, hsa-miR-4666a-3p, hsa-miR-4666a-5p, hsa-miR-4667-5p, hsa-miR-4672, hsa-miR-4684-3p,
hsa-miR-4684-5p, hsa-miR-4685-3p, hsa-miR-4691-3p, hsa-miR-4694-3p, hsa-miR-4695-5p, hsa-miR-4696, hsa-miR-4697-5p, hsa-miR-4700-5p, hsa-miR-4701-3p, hsa-miR-4701-5p, hsa-miR-4704-3p, hsa-miR-4708-5p, hsa-miR-4709-3p, hsa-miR-4715-3p, hsa-miR-4716-3p, hsa-miR-4716-5p, hsa-miR-4718, hsa-miR-4722-3p, hsa-miR-4722-5p, hsa-miR-4723-3p, hsa-miR-4725-3p, hsa-miR-4726-3p, hsa-miR-4726-5p, hsa-miR-4731-3p, hsa-miR-4731-5p,
hsa-miR-4733-5p, hsa-miR-4735-3p, hsa-miR-4735-5p, hsa-miR-4738-3p, hsa-miR-4740-3p, hsa-miR-4742-3p, hsa-miR-4743-5p, hsa-miR-4747-5p, hsa-miR-4749-3p, hsa-miR-4753-3p, hsa-miR-4755-3p, hsa-miR-4757-5p, hsa-miR-4762-5p, hsa-miR-4764-3p, hsa-miR-4768-3p, hsa-miR-4770, hsa-miR-4772-3p, hsa-miR-4775, hsa-miR-4778-5p, hsa-miR-4781-3p, hsa-miR-4794, hsa-miR-4795-5p, hsa-miR-4796-3p, hsa-miR-4797-5p, hsa-miR-4801,
hsa-miR-484, hsa-miR-487a-3p, hsa-miR-490-3p, hsa-miR-495-3p, hsa-miR-498-5p, hsa-miR-4999-5p, hsa-miR-499a-3p, hsa-miR-499b-3p, hsa-miR-5002-5p, hsa-miR-5007-5p, hsa-miR-5009-3p, hsa-miR-500b-3p, hsa-miR-500b-5p, hsa-miR-502-5p, hsa-miR-504-3p, hsa-miR-505-5p, hsa-miR-506-5p, hsa-miR-5088-3p, hsa-miR-5089-5p, hsa-miR-5094, hsa-miR-510-3p, hsa-miR-5100, hsa-miR-511-5p, hsa-miR-512-3p, hsa-miR-513c-5p,
hsa-miR-514b-5p, hsa-miR-515-5p, hsa-miR-516b-5p, hsa-miR-5189-3p, hsa-miR-518c-5p, hsa-miR-5191, hsa-miR-5193, hsa-miR-5195-5p, hsa-miR-5196-5p, hsa-miR-5197-3p, hsa-miR-519a-3p, hsa-miR-519b-3p, hsa-miR-519c-3p, hsa-miR-519d-3p, hsa-miR-519d-5p, hsa-miR-519e-5p, hsa-miR-520a-3p, hsa-miR-520b-3p, hsa-miR-520c-3p, hsa-miR-520d-3p, hsa-miR-520d-5p, hsa-miR-520e-3p, hsa-miR-520g-3p, hsa-miR-520h, hsa-miR-524-5p,
hsa-miR-526b-3p, hsa-miR-526b-5p, hsa-miR-544a, hsa-miR-548a-5p, hsa-miR-548ab, hsa-miR-548ad-5p, hsa-miR-548ae-3p, hsa-miR-548ae-5p, hsa-miR-548ah-3p, hsa-miR-548ah-5p, hsa-miR-548aj-3p, hsa-miR-548aj-5p, hsa-miR-548ak, hsa-miR-548am-3p, hsa-miR-548am-5p, hsa-miR-548an, hsa-miR-548ao-3p, hsa-miR-548ap-5p, hsa-miR-548aq-3p, hsa-miR-548aq-5p, hsa-miR-548ar-5p, hsa-miR-548as-5p, hsa-miR-548au-5p, hsa-miR-548av-5p, hsa-miR-548aw,
hsa-miR-548ay-5p, hsa-miR-548az-5p, hsa-miR-548b-5p, hsa-miR-548bb-5p, hsa-miR-548c-3p, hsa-miR-548c-5p, hsa-miR-548d-5p, hsa-miR-548f-5p, hsa-miR-548g-5p, hsa-miR-548h-5p, hsa-miR-548i, hsa-miR-548j-3p, hsa-miR-548j-5p, hsa-miR-548k, hsa-miR-548l, hsa-miR-548o-3p, hsa-miR-548o-5p, hsa-miR-548p, hsa-miR-548s, hsa-miR-548t-5p, hsa-miR-548w, hsa-miR-548x-3p, hsa-miR-548x-5p, hsa-miR-548y, hsa-miR-551b-5p,
hsa-miR-552-5p, hsa-miR-5571-5p, hsa-miR-5581-3p, hsa-miR-5582-3p, hsa-miR-5583-5p, hsa-miR-5586-3p, hsa-miR-5589-5p, hsa-miR-559, hsa-miR-5590-3p, hsa-miR-564, hsa-miR-567, hsa-miR-5684, hsa-miR-5688, hsa-miR-5693, hsa-miR-5695, hsa-miR-5699-3p, hsa-miR-573, hsa-miR-576-3p, hsa-miR-576-5p, hsa-miR-580-5p, hsa-miR-582-5p, hsa-miR-588, hsa-miR-590-3p, hsa-miR-593-3p, hsa-miR-601,
hsa-miR-603, hsa-miR-605-5p, hsa-miR-607, hsa-miR-6077, hsa-miR-6079, hsa-miR-6083, hsa-miR-6086, hsa-miR-6088, hsa-miR-6127, hsa-miR-6129, hsa-miR-613, hsa-miR-6130, hsa-miR-6131, hsa-miR-6133, hsa-miR-6134, hsa-miR-615-3p, hsa-miR-619-5p, hsa-miR-625-5p, hsa-miR-629-3p, hsa-miR-630, hsa-miR-636, hsa-miR-637, hsa-miR-640, hsa-miR-642a-3p, hsa-miR-642a-5p,
hsa-miR-642b-3p, hsa-miR-6499-3p, hsa-miR-650, hsa-miR-6500-3p, hsa-miR-6501-5p, hsa-miR-6504-5p, hsa-miR-6505-5p, hsa-miR-6506-5p, hsa-miR-6507-3p, hsa-miR-6508-5p, hsa-miR-6509-5p, hsa-miR-651-3p, hsa-miR-6511a-5p, hsa-miR-6511b-3p, hsa-miR-6513-3p, hsa-miR-6514-5p, hsa-miR-6516-5p, hsa-miR-654-3p, hsa-miR-655-5p, hsa-miR-656-5p, hsa-miR-659-3p, hsa-miR-660-3p, hsa-miR-660-5p, hsa-miR-662, hsa-miR-664a-5p,
hsa-miR-665, hsa-miR-671-5p, hsa-miR-6727-3p, hsa-miR-6731-5p, hsa-miR-6732-3p, hsa-miR-6733-3p, hsa-miR-6734-5p, hsa-miR-6736-5p, hsa-miR-6741-5p, hsa-miR-6742-3p, hsa-miR-6744-3p, hsa-miR-6745, hsa-miR-6747-3p, hsa-miR-6756-3p, hsa-miR-6756-5p, hsa-miR-6764-3p, hsa-miR-6764-5p, hsa-miR-6766-5p, hsa-miR-6768-3p, hsa-miR-6769b-3p, hsa-miR-6773-3p, hsa-miR-6776-5p, hsa-miR-6778-3p, hsa-miR-6779-5p, hsa-miR-6780a-5p,
hsa-miR-6780b-5p, hsa-miR-6781-5p, hsa-miR-6783-3p, hsa-miR-6784-5p, hsa-miR-6788-3p, hsa-miR-6788-5p, hsa-miR-6790-3p, hsa-miR-6791-3p, hsa-miR-6794-5p, hsa-miR-6795-5p, hsa-miR-6799-5p, hsa-miR-6800-3p, hsa-miR-6801-3p, hsa-miR-6801-5p, hsa-miR-6802-3p, hsa-miR-6807-5p, hsa-miR-6808-5p, hsa-miR-6810-3p, hsa-miR-6813-3p, hsa-miR-6817-3p, hsa-miR-6818-3p, hsa-miR-6821-3p, hsa-miR-6822-3p, hsa-miR-6824-3p, hsa-miR-6828-5p,
hsa-miR-6829-3p, hsa-miR-6829-5p, hsa-miR-6830-3p, hsa-miR-6831-5p, hsa-miR-6832-5p, hsa-miR-6833-5p, hsa-miR-6834-5p, hsa-miR-6840-3p, hsa-miR-6841-3p, hsa-miR-6843-3p, hsa-miR-6844, hsa-miR-6848-3p, hsa-miR-6851-5p, hsa-miR-6852-5p, hsa-miR-6855-5p, hsa-miR-6857-5p, hsa-miR-6864-3p, hsa-miR-6867-3p, hsa-miR-6871-5p, hsa-miR-6872-3p, hsa-miR-6873-3p, hsa-miR-6873-5p, hsa-miR-6875-5p, hsa-miR-6876-5p, hsa-miR-6878-3p,
hsa-miR-6878-5p, hsa-miR-6879-3p, hsa-miR-6880-5p, hsa-miR-6885-5p, hsa-miR-6887-3p, hsa-miR-6887-5p, hsa-miR-6890-3p, hsa-miR-6890-5p, hsa-miR-6891-5p, hsa-miR-6892-3p, hsa-miR-6893-5p, hsa-miR-6895-3p, hsa-miR-6895-5p, hsa-miR-7-1-3p, hsa-miR-7-2-3p, hsa-miR-7-5p, hsa-miR-7109-5p, hsa-miR-7110-3p, hsa-miR-7112-5p, hsa-miR-7113-3p, hsa-miR-7159-3p, hsa-miR-7161-3p, hsa-miR-744-3p, hsa-miR-744-5p, hsa-miR-760,
hsa-miR-764, hsa-miR-765, hsa-miR-7847-3p, hsa-miR-7851-3p, hsa-miR-7852-3p, hsa-miR-7977, hsa-miR-8054, hsa-miR-8055, hsa-miR-8057, hsa-miR-8059, hsa-miR-8064, hsa-miR-8066, hsa-miR-8067, hsa-miR-8070, hsa-miR-8073, hsa-miR-8082, hsa-miR-8085, hsa-miR-8089, hsa-miR-8485, hsa-miR-876-3p, hsa-miR-885-3p, hsa-miR-887-5p, hsa-miR-888-5p, hsa-miR-891a-3p, hsa-miR-891b,
hsa-miR-9-5p, hsa-miR-92a-3p, hsa-miR-92b-3p, hsa-miR-93-5p, hsa-miR-939-3p, hsa-miR-940, hsa-miR-9500, hsa-miR-98-3p, hsa-miR-98-5p, hsa-miR-99a-5p

microRNA set: ceramide biosynthetic process (GO:0046513)
